Anisakiasis
Homo sapiens, Enrichr library Rare Diseases AutoRIF ARCHS4 Predictions

Set type: genes associated with a disease
Resource: https://amp.pharm.mssm.edu/geneshot/

Genes (200):
HCLS1, PIK3R5, GRK2, TICAM1, AMPD3, NFKB2, EFHD2, LAP3, FMNL1, TPP1, PLCB2, CYTH1, SYK, RASSF4, MYD88, PARP10, VAV1, CCR1, ARHGAP4, HLA-DQB1, RIN3, LILRB1, MYO9B, UNC93B1, TMBIM1,
IFI30, RASSF5, PLEK, SQOR, THEMIS2, CD14, TNFAIP2, TEP1, CAPG, LITAF, IL10RA, PLEKHO2, OGFR, CTSZ, CSK, IRF1, TMEM176A, MGAT1, CYBA, PTK2B, LYN, C3AR1, HLA-DRB3, ALOX5, ITGAX,
CD40, PRKCD, ACAA1, SLCO2B1, PARVG, HLA-A, RAPGEF1, IL4R, STXBP2, CCL15-CCL14, SIRPA, DHX58, LAPTM5, HLA-DRB1, RELB, ZC3H12A, SLC43A2, IRF5, BCL3, TYMP, APOL6, NR1H4, LILRB4, TAP1, MYO1G,
NR1I2, CCR5, CXCL16, PPM1M, SPI1, CASP1, ANPEP, OAS1, LCP1, STAT6, SLC7A7, CYBB, FCGR2B, SIGLEC9, HLA-DMB, EMILIN2, LGALS9, GPSM3, PARP12, RHOG, RNF19B, FCER1G, CD68, CD163, ARAP1,
SELENOP, C1QC, TOM1, ITGAM, PTPRE, GLYCTK, KCNQ1, KLF13, NPL, SECTM1, ICAM1, TMEM127, SIGLEC1, FGD2, TLR2, MPEG1, STX11, LSP1, LCP2, HLA-DRB4, DOCK2, NCKAP1L, RPS6KA1, GRN, RAB20,
TNIP1, ADORA2A, ADA2, C1QA, GBP2, MAN2B1, NFKB1, SUSD6, HLA-DPA1, MS4A7, TFEB, PLEKHO1, FERMT3, PTPN6, CD53, PIK3AP1, OSCAR, GPR84, TNFRSF14, CD4, ARHGAP30, PILRA, HLA-DPB1, HCK, TNFSF13,
GAK, SAMHD1, NOD2, CD86, NINJ1, TBXAS1, ARHGAP27, EHD1, ELF4, ACSL5, AIF1, NFKBIE, VNN1, WDFY4, TNFRSF1B, NCF2, HLA-E, AOAH, CYTH4, IL6R, SLC15A3, HLA-DMA, TRAF1, IL10RB, CTSS,
PLAUR, C1QB, MVP, TYROBP, CD74, IRF9, VASP, CREG1, TCIRG1, IFNGR2, FCGRT, C2, CYP27A1, ADAMDEC1, SH3BP1, FURIN, CSF1R, ANXA11, LILRB2, SBNO2, CH507-9B2.1, APOBR, CTSH, PSAP, CASP5
